AP-1 adaptor complex
Danio rerio, Gene Ontology annotations

A heterotetrameric AP-type membrane coat adaptor complex that consists of beta1, gamma, mu1 and sigma1 subunits and links clathrin to the membrane surface of a vesicle; vesicles with AP-1-containing coats are normally found primarily in the trans-Golgi network. In at least humans, the AP-1 complex can be heterogeneric due to the existence of multiple subunit isoforms encoded by different genes (gamma1 and gamma2, mu1A and mu1B, and sigma1A, sigma1B and sigma1C).

Identifier: GO:0030121
Synonyms: HA1; HA1 clathrin adaptor
Parent terms: is a clathrin adaptor complex; part of clathrin coat of trans-Golgi network vesicle
Aspect: cellular component
Evidence codes: IBA biological aspect of ancestor; IEA electronic annotation

Genes annotated directly (2):
- ap1g2 (adaptor related protein complex 1 subunit gamma 2): part of, IEA; IBA
- ap1s3a (adaptor related protein complex 1 subunit sigma 3a): part of, IEA

Genes annotated directly: part of, IBA (4):
- aftpha (aftiphilin a)
- ap1m1 (adaptor related protein complex 1 subunit mu 1)
- slc18a3a (solute carrier family 18 member 3a)
- slc18a3b (solute carrier family 18 member 3b)
